GO term: cysteine-type peptidase activity
Species: Candida albicans SC5314
Database: Gene Ontology annotations
Description: Catalysis of the hydrolysis of peptide bonds in a polypeptide chain by a mechanism in which the sulfhydryl group of a cysteine residue at the active center acts as a nucleophile.
Identifier: GO:0008234
Parent terms: is a peptidase activity
Child terms with annotated genes: cysteine-type endopeptidase activity (5); cysteine-type deubiquitinase activity (13); deSUMOylase activity (3); cysteine-type exopeptidase activity (2)
Aspect: molecular function
Evidence codes: IBA biological aspect of ancestor; IEA electronic annotation

Genes annotated directly (2):
- LAP3 (bleomycin hydrolase): enables, IBA
- ULP1 (Ulp1p): enables, IEA

Further genes annotated to more specific terms (20):
- UBP1 (ubiquitin-specific protease)
- CAALFM_C102440CA (ubiquitin-specific protease)
- MCA1 (Ca(2+)-dependent cysteine protease)
- DOT4 (ubiquitin-specific protease)
- ESP1 (separase)
- CAALFM_C208620WA (uncharacterized protein)
- CAALFM_CR05980WA (ubiquitin-specific protease)
- CAALFM_C501110WA (uncharacterized protein)
- UBP6 (ubiquitin-specific protease)
- UBP13 (ubiquitin-specific protease)
- GPI8 (GPI-anchor transamidase)
- CAALFM_C102040CA (putative ubiquitin-specific protease)
- RIM13 (Rim13p)
- ULP3 (SUMO protease)
- CAALFM_C106390WA (ubiquitin-specific protease)
- CAALFM_C114470WA (mRNA splicing protein)
- CAALFM_C210050WA (ubiquitin-specific protease)
- ULP2 (SUMO protease)
- YUH2 (Yuh2p)
- CAALFM_CR03220CA (cysteine protease)
